# NDE1

Organism: Homo sapiens
Source: Enrichr library BioPlex 2017
Set type: proteins that physically interact with the named protein or belong to its complex
Resource: http://bioplex.hms.harvard.edu/

Genes (16):
- ARC (activity regulated cytoskeleton associated protein)
- BORCS6 (BLOC-1 related complex subunit 6)
- CCDC183 (coiled-coil domain containing 183)
- CCSER1 (coiled-coil serine rich protein 1)
- CGNL1 (cingulin like 1)
- FAM167A (family with sequence similarity 167 member A)
- JUNB (JunB proto-oncogene, AP-1 transcription factor subunit)
- NDEL1 (nudE neurodevelopment protein 1 like 1)
- NUP54 (nucleoporin 54)
- SNAP29 (synaptosome associated protein 29)
- STX11 (syntaxin 11)
- TCL1B (TCL1 family AKT coactivator B)
- TCP10L (t-complex 10 like)
- TEKT4 (tektin 4)
- TRIM27 (tripartite motif containing 27)
- TSNARE1 (t-SNARE domain containing 1)
